# Pitt-Hopkins syndrome

Organism: Homo sapiens
Source: Enrichr library Jensen DISEASES
Set type: genes associated with a disease
Resource: http://diseases.jensenlab.org/

Genes (20):
- ASCL1 (achaete-scute family bHLH transcription factor 1)
- ATRX (ATRX chromatin remodeler)
- CDKL5 (cyclin dependent kinase like 5)
- CHD6 (chromodomain helicase DNA binding protein 6)
- EIF4A3 (eukaryotic translation initiation factor 4A3)
- ERC2 (ELKS/RAB6-interacting/CAST family member 2)
- FOXG1 (forkhead box G1)
- KANSL1 (KAT8 regulatory NSL complex subunit 1)
- LARP7 (La ribonucleoprotein 7, transcriptional regulator)
- MBD2 (methyl-CpG binding domain protein 2)
- MECP2 (methyl-CpG binding protein 2)
- MEF2C (myocyte enhancer factor 2C)
- NEUROD2 (neuronal differentiation 2)
- NRXN1 (neurexin 1)
- PLEKHG3 (pleckstrin homology and RhoGEF domain containing G3)
- SLC9A6 (solute carrier family 9 member A6)
- SLC9A7 (solute carrier family 9 member A7)
- TCF4 (transcription factor 4)
- UBE3A (ubiquitin protein ligase E3A)
- ZEB2 (zinc finger E-box binding homeobox 2)
